GOBP_ZYMOGEN_ACTIVATION
Homo sapiens, MSigDB 2026.2.Hs, GO biological process

zymogen activation

Exact source: GO:0031638

Members (56):
- ANXA2 (annexin A2)
- ANXA2P2 (annexin A2 pseudogene 2)
- APOH (apolipoprotein H)
- C1R (complement C1r)
- C1RL (complement C1r subcomponent like)
- C1S (complement C1s)
- CFD (complement factor D)
- CLEC3B (C-type lectin domain family 3 member B)
- CTSH (cathepsin H)
- CTSL (cathepsin L)
- CTSZ (cathepsin Z)
- CUZD1 (CUB and zona pellucida like domains 1)
- ENO1 (enolase 1)
- F10 (coagulation factor X)
- F11 (coagulation factor XI)
- F12 (coagulation factor XII)
- F2 (coagulation factor II, thrombin)
- F5 (coagulation factor V)
- F7 (coagulation factor VII)
- F8 (coagulation factor VIII)
- F9 (coagulation factor IX)
- FGA (fibrinogen alpha chain)
- FGB (fibrinogen beta chain)
- FGG (fibrinogen gamma chain)
- FURIN (furin, paired basic amino acid cleaving enzyme)
- GGT1 (gamma-glutamyltransferase 1)
- GZMK (granzyme K)
- HGFAC (HGF activator)
- HP (haptoglobin)
- HPN (hepsin)
- HPR (haptoglobin-related protein)
- KLK1 (kallikrein 1)
- KLK2 (kallikrein related peptidase 2)
- KLK3 (kallikrein related peptidase 3)
- KLKB1 (kallikrein B1)
- MASP1 (MBL associated serine protease 1)
- MASP2 (MBL associated serine protease 2)
- MELTF (melanotransferrin)
- MMP14 (matrix metallopeptidase 14)
- OMA1 (OMA1 zinc metallopeptidase)
- PGK1 (phosphoglycerate kinase 1)
- PLAT (plasminogen activator, tissue type)
- PLAU (plasminogen activator, urokinase)
- PLAUR (plasminogen activator, urokinase receptor)
- PLGRKT (plasminogen receptor with a C-terminal lysine)
- PRSS12 (serine protease 12)
- PRSS3 (serine protease 3)
- RUNX1 (RUNX family transcription factor 1)
- S100A10 (S100 calcium binding protein A10)
- SERPINE1 (serpin family E member 1)
- SERPINE2 (serpin family E member 2)
- SERPINF2 (serpin family F member 2)
- THBD (thrombomodulin)
- THBS1 (thrombospondin 1)
- TMPRSS9 (transmembrane serine protease 9)
- VSIR (V-set immunoregulatory receptor)
